bent posture variant
Caenorhabditis elegans, WormBase phenotype annotations

Animals exhibit variations in instantaneous posture with regards to eccentricity (measure of circularity) or the mean number (and/or standard deviation) of instantaneous body bends.

Identifier: WBPhenotype:0002341
Parent terms: is a body bend variant
Child terms with annotated genes: bent posture increased (1); bent posture decreased (1)

Genes whose perturbation gives this phenotype (7):
- del-4 (Amiloride-sensitive sodium channel): (allele) WBPaper00043908
- gon-2 (LSDAT_euk domain-containing protein;Transient receptor potential channel): (allele) WBPaper00043908
- ins-30 (INSulin related): (allele) WBPaper00043908
- ins-4 (putative insulin-like peptide beta-type 1): (allele) WBPaper00043908
- npr-2 (G-protein coupled receptors family 1 profile domain-containing protein): (allele) WBPaper00043908
- npr-7 (G-protein coupled receptors family 1 profile domain-containing protein): (allele) WBPaper00043908
- snf-10 (Transporter): (allele) WBPaper00043908

Further genes annotated to more specific terms (2):
pxn-2, snf-2
